Set: PMC8291032-Table 3.Xlsx-Class4Vs3 up-Unnamed 0
Species: Homo sapiens
Database: Enrichr library Rummagene signatures
Study: PMC8291032
Set type: gene sets mined from supplementary tables of open-access papers
Resource: https://rummagene.com/

Labelled up (897):
ABCB11, ABCC3, ABI3, ACAP1, ACSL5, ADAM19, ADAM8, ADAMDEC1, ADAMTS6, ADCY7, ADGRF1, ADGRG5, AFF3, AGAP2, AICDA, AIM2, AIRE, AKNA, ALOX5, ALOX5AP, ALPK2, ANGPTL6, ANK1, ANKRD22, ANKRD55,
ANLN, ANXA2R, AOAH, APBA2, APBB1IP, APOBEC3B, APOBEC3D, APOBEC3F, APOBEC3G, APOBEC3H, APOC1, APOL1, APOL2, ARHGAP15, ARHGAP25, ARHGAP30, ARHGAP4, ARHGAP45, ARHGAP9, ARNT2, ARRDC5, ART4, ASF1B, ASGR2, ASPM,
AURKB, BANK1, BASP1, BATF, BBOX1, BCL11B, BCL2A1, BFSP2, BICDL1, BIN2, BIRC3, BIRC5, BLK, BMAL2, BRCA2, BRIP1, BST2, BTK, BTLA, BTN2A1, BTN2A2, BTN2A3P, BUB1, BUB1B, C1QA,
C1QB, C1QC, C2, C4A, C4B, C4B_2, C7, CACNA1I, CADPS, CALHM6, CAMK4, CARD11, CARMIL2, CASQ1, CCDC141, CCDC150, CCDC170, CCL19, CCL2, CCL20, CCL21, CCL22, CCL8, CCNA2, CCNB2,
CCR1, CCR3, CCR4, CCR5, CCR6, CCR7, CD163, CD180, CD19, CD1D, CD2, CD200R1, CD200R1L, CD22, CD226, CD247, CD27, CD28, CD300C, CD300LF, CD33, CD37, CD38, CD3D, CD3E,
CD3G, CD4, CD40LG, CD48, CD5, CD52, CD53, CD6, CD68, CD69, CD7, CD70, CD72, CD74, CD79A, CD79B, CD80, CD84, CD86, CD8A, CD8B, CD8B2, CD96, CDC45, CDC7,
CDCA2, CDCA5, CDK1, CDK5R1, CDKN2A, CDKN3, CDT1, CEACAM21, CENPA, CENPE, CENPF, CENPK, CEP55, CERKL, CFAP54, CFB, CFP, CGAS, CHIT1, CHRNA6, CHST11, CHST2, CIITA, CKAP2L, CKS2,
CLEC10A, CLEC12A, CLEC2D, CLEC4C, CLEC4F, CLIC3, CLNK, CLSPN, CMPK2, CNR2, CNTF, COL19A1, COL22A1, COL4A3, COL4A4, COMP, CORO1A, COTL1, CP, CPA5, CPNE5, CPVL, CR1, CR1L, CR2,
CRTAM, CSF2RB, CST7, CSTA, CTLA4, CTSS, CTSW, CUX2, CUZD1, CXCL1, CXCL10, CXCL11, CXCL13, CXCL2, CXCL3, CXCL5, CXCL6, CXCL9, CXCR3, CXCR4, CXCR5, CXCR6, CYBB, CYFIP2, CYP24A1,
CYSLTR1, CYTH4, CYTIP, DAPP1, DAZ1, DAZ2, DAZ3, DAZ4, DAZL, DCHS2, DDIAS, DDX60, DENND1C, DEPDC1, DHRS9, DIAPH3, DLGAP5, DNAH8, DNAJC5B, DNASE1L3, DOCK10, DOCK2, DOCK8, DOK2, DOK3,
DPEP2, DPPA4, DQX1, DSG3, DTHD1, DTL, E2F8, EBI3, EGR2, EMB, ENAM, EOMES, EPSTI1, ERMN, ESCO2, ESPL1, EVI2A, EVI2B, EXO1, EXOC3L4, EZH2, F2R, F5, FANCA, FAS,
FASLG, FBN2, FCER2, FCGR2A, FCGR2B, FCGR2C, FCHO1, FCMR, FCN1, FCN2, FCRL1, FCRL2, FCRL3, FCRL5, FCRL6, FCRLA, FERMT3, FGD2, FGD3, FGR, FLT3, FNDC1, FOLR2, FOLR3, FOXP3,
FPR2, FPR3, FUT7, FXYD5, FYB1, GABRP, GAPT, GBP1, GBP2, GBP3, GBP5, GCSAM, GFI1, GIMAP5, GIMAP7, GINS4, GJB3, GLT1D1, GMFG, GMIP, GPA33, GPR132, GPR137C, GPR141, GPR171,
GPR174, GPR25, GPR52, GPR65, GPSM3, GRAP, GRAP2, GRAPL, GTSE1, GZMA, GZMB, GZMH, GZMK, GZMM, H1-3, H1-5, H2AC4, H2AC8, H2BC13, H4C1, H4C11, H4C12, H4C13, H4C14, H4C15,
H4C16, H4C2, H4C3, H4C4, H4C5, H4C6, H4C8, H4C9, HAPLN3, HASPIN, HCK, HCLS1, HCST, HERC6, HHEX, HJURP, HK3, HLA-DMA, HLA-DMB, HLA-DOA, HLA-DOB, HLA-DQA1, HLA-DQA2, HLA-DQB1, HLA-DQB2,
HLA-DRA, HLA-DRB1, HLA-DRB3, HLA-DRB4, HLA-DRB5, HMMR, HOXB2, HOXC4, HRH2, HSF5, HSH2D, HTR3A, HTRA4, HVCN1, ICAM1, ICOS, IDO1, IFI27, IFI27L1, IFI27L2, IFI30, IFI44, IFI44L, IFIT3, IFITM1,
IFITM3, IGF2BP3, IGFLR1, IGSF6, IKZF1, IKZF3, IL10RA, IL12B, IL12RB1, IL16, IL18R1, IL18RAP, IL1B, IL1R2, IL21, IL21R, IL24, IL27RA, IL2RA, IL2RB, IL2RG, IL33R, IL4I1, IL4R, IL6R,
IL7R, IRAG2, IRF1, IRF4, IRF8, IRF9, ISG15, ISG20, ISL2, ITGA4, ITGAD, ITGAL, ITGAX, ITGB2, ITGB7, ITK, IVL, JAK3, JAKMIP1, JAML, KBTBD8, KCNA3, KCNAB2, KHDRBS2, KIAA0319,
KIF11, KIF15, KIF18A, KIF18B, KIF20A, KIF21B, KIF23, KIF2C, KIF4A, KIF4B, KIFC1, KIR2DL1, KIR2DL2, KIR2DL3, KIR2DL4, KIR2DL5A, KIR2DL5B, KIR2DP1, KIR2DS1, KIR2DS2, KIR2DS3, KIR2DS4, KIR2DS5, KIR3DL1, KIR3DL2,
KIR3DL3, KIR3DP1, KIR3DS1, KLHDC7B, KLHL6, KLRB1, KLRC4-KLRK1, KLRD1, KLRK1, KMO, KNL1, KRT13, KRT2, KRTAP5-10, KRTAP5-2, KRTAP5-7, KYNU, LAG3, LAMP3, LAPTM5, LAT, LAT2, LAX1, LCK, LCN6,
LCP1, LCP2, LEF1, LGALS2, LGALS9, LGALS9B, LGALS9C, LIF, LILRA1, LILRA2, LILRA3, LILRA4, LILRA6, LILRB1, LILRB2, LILRB5, LIMD2, LINGO3, LIX1, LMNB1, LPXN, LRP8, LRRC18, LRRC25, LSAMP,
LST1, LTA, LTB, LTF, LY86, MAP4K1, MARCHF1, MARCO, MATK, MBOAT4, MCM10, MCOLN2, MCUB, MEFV, MEI1, MELK, MFNG, MFSD2A, MICA, MICB, MIXL1, MKI67, MMP1, MMP11, MMP13,
MMP7, MMP9, MND1, MNDA, MPEG1, MS4A1, MS4A6A, MS4A6E, MSC, MX1, MX2, MYBL2, MYBPC2, MYCL, MYCLP1, MYL3, MYO16, MYO18B, MYO1F, MYO1G, MYO7A, NABP1, NCAPG, NCCRP1, NCF1,
NCF1B, NCF1C, NCF4, NCKAP1L, NCR1, NCR3, NDC80, NEIL3, NEK2, NELL2, NETO2, NFAM1, NFATC1, NIBAN3, NINJ2, NKG7, NLRC5, NME8, NPHS1, NPL, NUF2, NUGGC, NUP210, NUSAP1, NYAP2,
OAS1, OAS2, OAS3, OASL, ODAM, OR2L2, OR2L3, OR2L5, OR2L8, OR2T29, OR2T4, OR2T5, OR52N4, OR5B21, ORAI2, ORC1, OSBPL3, OTULINL, OXGR1, P2RX2, P2RX5, P2RY10, P2RY6, PACSIN1, PAPLN,
PARP14, PARP9, PARVG, PATL2, PAX5, PBK, PBX4, PCDH15, PCED1B, PCLAF, PDCD1, PDE6G, PHACTR1, PHEX, PHGR1, PIF1, PIK3CD, PIK3CG, PIK3R5, PIM2, PLA2G2A, PLA2G2D, PLA2G7, PLAC8, PLCB2,
PLD4, PLEK, PLEKHG1, PLEKHO1, PLK4, PLXNC1, PMAIP1, PMCH, PMCHL1, PMCHL2, PNMA3, PNOC, POLQ, POU2AF1, POU2F2, PPM1N, PPP1R16B, PPP1R18, PRDM1, PREX1, PRF1, PRKCB, PRKCG, PRKCQ, PRR11,
PRR29, PSMB8, PSMB9, PSTPIP1, PTCRA, PTGER4, PTPN22, PTPN6, PTPN7, PTPRC, PTPRCAP, PTPRO, PTTG1, PTTG2, PTTG3P, PYHIN1, RAB33A, RAB37, RAB3C, RAC2, RAD51, RALGPS2, RASAL3, RASGRF1, RASGRP1,
RASGRP2, RASSF2, RCSD1, RELB, RELT, RGS13, RGS19, RHBDF2, RHEBL1, RHOF, RHOH, RIPOR2, RMI2, RNASE6, RRM2, RSAD2, RTN4R, RTP4, RUBCNL, RUFY4, RUMY1, RUMY2, RUMY3, RUMY4, RUNX3,
S1PR4, SACK1D, SAMD3, SAMD9L, SAMSN1, SASH3, SCIMP, SCML4, SECTM1, SELL, SELPLG, SEMA7A, SEPTIN1, SEPTIN3, SERPINA1, SERPINA3, SERPINB2, SERPINB9, SERPINE1, SGO1, SH2B2, SH2D1A, SH2D2A, SHCBP1, SHISAL2A,
SIGLEC1, SIGLEC10, SIGLEC11, SIGLEC14, SIGLEC16, SIGLEC24P, SIGLEC5, SIGLEC6, SIGLECL1, SIRPB1, SIRPG, SIT1, SKA1, SLA, SLA2, SLAMF1, SLAMF6, SLAMF7, SLAMF8, SLC12A3, SLC26A4, SLC28A3, SLC2A14, SLC2A3, SLC2A5,
SLC2A6, SLC6A12, SLC7A11, SLC7A7, SLCO5A1, SLFN12, SLFN12L, SLFN14, SMTNL1, SNX10, SNX20, SP110, SP140, SP140L, SPATC1, SPI1, SPIB, SPIC, SPN, SPOCK2, SRGN, ST18, ST6GAL1, ST8SIA4, STAMBPL1,
STAP1, STAT1, STAT4, STK10, STMN2, STRA6, STX11, SYK, SYT1, TACC3, TAGAP, TAP1, TAS2R41, TAS2R60, TASL, TBX21, TCL1A, TDO2, TESPA1, TFEC, TFF1, TFR2, THEMIS, THEMIS2, TICRR,
TIGIT, TIMD4, TK1, TLDC2, TLR7, TLR8, TMC8, TMEM119, TMEM150B, TMEM154, TMEM156, TMEM176B, TNF, TNFAIP3, TNFAIP8, TNFRSF10A, TNFRSF10B, TNFRSF10C, TNFRSF10D, TNFRSF13B, TNFRSF13C, TNFRSF4, TNFRSF9, TNFSF11, TNFSF13B,
TNFSF14, TNFSF8, TNIP3, TNR, TOP2A, TOX, TOX2, TPX2, TRAF1, TRAF3IP3, TRAT1, TRIM14, TRIM69, TROAP, TRPV2, TSBP1, TSPAN32, TTC24, TTK, TUBB3, TYMP, TYMS, UBASH3A, UBD, UBE2C,
UNC13A, UNC5A, UTS2R, VCAM1, VPREB3, VSIG1, WAS, WDFY4, WIPF1, WNT10B, WNT16, XAF1, XCL1, XCL2, XCR1, XIRP1, XPNPEP2, ZAP70, ZBP1, ZC3H12D, ZNF683, ZNF831
